# negative regulation of endothelial tube morphogenesis (GO:1905955)

Organism: Homo sapiens
Source: miEAA, GO Annotations mature

microRNAs (1):
hsa-miR-21-5p
